Transcription factor: SNRNP70 (small nuclear ribonucleoprotein U1 subunit 70)
Species: Homo sapiens
Database: TFLink, small- and large-scale evidence

Targets (148):
- DEAF1 (DEAF1 transcription factor)
- NARF (nuclear prelamin A recognition factor)
- YIF1B (Yip1 interacting factor homolog B, membrane trafficking protein)
- QRICH2 (glutamine rich 2)
- TRMT2A (tRNA methyltransferase 2A)
- SIRT1 (sirtuin 1)
- CEP43 (centrosomal protein 43)
- CEMP1 (cementum protein 1)
- ZBTB37 (zinc finger and BTB domain containing 37)
- RPLP2 (ribosomal protein lateral stalk subunit P2)
- PKMYT1 (protein kinase, membrane associated tyrosine/threonine 1)
- TUBB2A (tubulin beta 2A class IIa)
- RPL6 (ribosomal protein L6)
- MAP3K1 (mitogen-activated protein kinase kinase kinase 1)
- CCDC47 (coiled-coil domain containing 47)
- ZNFX1 (zinc finger NFX1-type containing 1)
- SLC25A25 (solute carrier family 25 member 25)
- ARL6IP4 (ARF like GTPase 6 interacting protein 4)
- SIVA1 (SIVA1 apoptosis inducing factor)
- GEMIN6 (gem nuclear organelle associated protein 6)
- PAQR4 (progestin and adipoQ receptor family member 4)
- ELAC1 (elaC ribonuclease Z 1)
- BTK (Bruton tyrosine kinase)
- DDX17 (DEAD-box helicase 17)
- SMAD5 (SMAD family member 5)
- WDTC1 (WD and tetratricopeptide repeats 1)
- ADARB1 (adenosine deaminase RNA specific B1)
- RPL10 (ribosomal protein L10)
- ARPC1A (actin related protein 2/3 complex subunit 1A)
- BKGD (beta-keto-L-gulonate decarboxylase)
- WASF2 (WASP family member 2)
- RPS5 (ribosomal protein S5)
- HNRNPA2B1 (heterogeneous nuclear ribonucleoprotein A2/B1)
- PDE7A (phosphodiesterase 7A)
- RPS8 (ribosomal protein S8)
- RPL13A (ribosomal protein L13a)
- CISD3 (CDGSH iron sulfur domain 3)
- RPS2 (ribosomal protein S2)
- CHERP (calcium homeostasis endoplasmic reticulum protein)
- GABARAP (GABA type A receptor-associated protein)
- TYMP (thymidine phosphorylase)
- NECAB3 (N-terminal EF-hand calcium binding protein 3)
- SNAP47 (synaptosome associated protein 47)
- SLC33A2 (solute carrier family 33 member 2)
- EPC2 (enhancer of polycomb 2)
- PRPS2 (phosphoribosyl pyrophosphate synthetase 2)
- H3-3A (H3.3 histone A)
- HMGN2 (high mobility group nucleosomal binding domain 2)
- ZC3H10 (zinc finger CCCH-type containing 10)
- RPL36A (ribosomal protein L36a)
- COL6A1 (collagen type VI alpha 1 chain)
- ALDH18A1 (aldehyde dehydrogenase 18 family member A1)
- TTLL3 (tubulin tyrosine ligase like 3)
- HMGB2 (high mobility group box 2)
- KCNC3 (potassium voltage-gated channel subfamily C member 3)
- CCDC163 (CCDC163 homolog)
- EEF1A1 (eukaryotic translation elongation factor 1 alpha 1)
- ZNF446 (zinc finger protein 446)
- TNRC18 (trinucleotide repeat containing 18)
- TALDO1 (transaldolase 1)
- MIDN (midnolin)
- GSK3B (glycogen synthase kinase 3 beta)
- NAIF1 (nuclear apoptosis inducing factor 1)
- CDKN1A (cyclin dependent kinase inhibitor 1A)
- DDX42 (DEAD-box helicase 42)
- RPS13 (ribosomal protein S13)
- SLC25A10 (solute carrier family 25 member 10)
- RRM2 (ribonucleotide reductase regulatory subunit M2)
- ZDHHC8 (zDHHC palmitoyltransferase 8)
- SSC4D (scavenger receptor cysteine rich family member with 4 domains)
- PABPN1 (poly(A) binding protein nuclear 1)
- DICER1 (dicer 1, ribonuclease III)
- CBX3 (chromobox 3)
- H2AC6 (H2A clustered histone 6)
- STRBP (spermatid perinuclear RNA binding protein)
- DHRS2 (dehydrogenase/reductase 2)
- SLC38A2 (solute carrier family 38 member 2)
- SNU13 (small nuclear ribonucleoprotein 13)
- BSCL2 (BSCL2 lipid droplet biogenesis associated, seipin)
- MRPS18B (mitochondrial ribosomal protein S18B)
- RSKR (ribosomal protein S6 kinase related)
- PPP1R10 (protein phosphatase 1 regulatory subunit 10)
- MMP24OS (MMP24 opposite strand)
- CBFB (core-binding factor subunit beta)
- KMT2E (lysine methyltransferase 2E (inactive))
- P4HB (prolyl 4-hydroxylase subunit beta)
- H2BC4 (H2B clustered histone 4)
- ARFGAP2 (ARF GTPase activating protein 2)
- RPS9 (ribosomal protein S9)
- TXLNA (taxilin alpha)
- MMACHC (metabolism of cobalamin associated C)
- SLC39A10 (solute carrier family 39 member 10)
- SGSM3 (small G protein signaling modulator 3)
- OAZ1 (ornithine decarboxylase antizyme 1)
- H2BC12 (H2B clustered histone 12)
- PRAME (PRAME nuclear receptor transcriptional regulator)
- GPR137 (G protein-coupled receptor 137)
- APOE (apolipoprotein E)
- CAPRIN2 (caprin family member 2)
- MSMO1 (methylsterol monooxygenase 1)
- PHF12 (PHD finger protein 12)
- USP49 (ubiquitin specific peptidase 49)
- GCAT (glycine C-acetyltransferase)
- EEF2 (eukaryotic translation elongation factor 2)
- ACTB (actin beta)
- HNRNPL (heterogeneous nuclear ribonucleoprotein L)
- SLC20A2 (solute carrier family 20 member 2)
- DAGLA (diacylglycerol lipase alpha)
- RPL41 (ribosomal protein L41)
- FBF1 (Fas binding factor 1)
- PIPOX (pipecolic acid and sarcosine oxidase)
- RPS16 (ribosomal protein S16)
- PSEN2 (presenilin 2)
- SEPTIN7 (septin 7)
- TUBB (tubulin beta class I)
- ROCK2 (Rho associated coiled-coil containing protein kinase 2)
- JSRP1 (junctional sarcoplasmic reticulum protein 1)
- ATG16L2 (autophagy related 16 like 2)
- DYRK1A (dual specificity tyrosine phosphorylation regulated kinase 1A)
- TMPRSS9 (transmembrane serine protease 9)
- SACK1E (scaffolding CK1 anchoring protein E)
- RPS23 (ribosomal protein S23)
- JPT1 (Jupiter microtubule associated homolog 1)
- RAB31 (RAB31, member RAS oncogene family)
- H2AC4 (H2A clustered histone 4)
- MBD2 (methyl-CpG binding domain protein 2)
- XPO7 (exportin 7)
- BZW1 (basic leucine zipper and W2 domains 1)
- TEDC1 (tubulin epsilon and delta complex 1)
- STAT5A (signal transducer and activator of transcription 5A)
- EFEMP2 (EGF-like fibulin extracellular matrix protein 2)
- DECR2 (2,4-dienoyl-CoA reductase 2)
- IKBKG (inhibitor of nuclear factor kappa B kinase regulatory subunit gamma)
- RANBP1 (RAN binding protein 1)
- G6PD (glucose-6-phosphate dehydrogenase)
- NUDT3 (nudix hydrolase 3)
- CHD9 (chromodomain helicase DNA binding protein 9)
- RPL26 (ribosomal protein L26)
- APTX (aprataxin)
- IDUA (alpha-L-iduronidase)
- DGKQ (diacylglycerol kinase theta)
- EIF4G2 (eukaryotic translation initiation factor 4 gamma 2)
- DHX35 (DEAH-box helicase 35)
- H2BC11 (H2B clustered histone 11)
- H2AC11 (H2A clustered histone 11)
- ESYT1 (extended synaptotagmin 1)
- ZNF276 (zinc finger protein 276)
- ILF2 (interleukin enhancer binding factor 2)
